Organism: Mus musculus
Source: miEAA, miRTarBase mature

microRNAs (14):
- mmu-miR-16-5p
- mmu-miR-15b-5p
- mmu-miR-3093-5p
- mmu-miR-195a-5p
- mmu-miR-136-5p
- mmu-miR-3102-3p
- mmu-miR-1930-5p
- mmu-miR-322-5p
- mmu-miR-1907
- mmu-miR-497a-5p
- mmu-miR-3074-5p
- mmu-miR-1199-5p
- mmu-miR-15a-5p
- mmu-miR-3473c

microRNA set: Idua
